Set: Abnormal Vascular Endothelial Cell Morphology MP:0006055
Species: Mus musculus
Database: Enrichr library MGI Mammalian Phenotype Level 4 2024
Set type: genes associated with a phenotype
Resource: http://www.informatics.jax.org/

Genes (44):
- Bcas3 (BCAS3 microtubule associated cell migration factor)
- Clic4 (chloride intracellular channel 4)
- Plod3 (procollagen-lysine, 2-oxoglutarate 5-dioxygenase 3)
- Plvap (plasmalemma vesicle associated protein)
- Adam19 (ADAM metallopeptidase domain 19)
- Tie1 (tyrosine kinase with immunoglobulin-like and EGF-like domains 1)
- Pdgfb (platelet derived growth factor subunit B)
- Psen1 (presenilin 1)
- Cd40lg (CD40 ligand)
- Mdk (midkine)
- Cavin2 (caveolae associated 2)
- Isl1 (ISL1 transcription factor, LIM/homeodomain)
- Ppara (peroxisome proliferator activated receptor alpha)
- Selp (selectin, platelet)
- Braf (B-Raf proto-oncogene, serine/threonine kinase)
- Psap (prosaposin)
- Hdac7 (histone deacetylase 7)
- Arhgef26 (Rho guanine nucleotide exchange factor 26)
- Pdgfrb (platelet derived growth factor receptor, beta polypeptide)
- Folh1 (folate hydrolase 1)
- Adm (adrenomedullin)
- Smad5 (SMAD family member 5)
- Flt1 (FMS-like tyrosine kinase 1)
- Angpt1 (angiopoietin 1)
- Vezf1 (vascular endothelial zinc finger 1)
- Rasip1 (Ras interacting protein 1)
- Ptprj (protein tyrosine phosphatase receptor type J)
- Mgat1 (mannoside acetylglucosaminyltransferase 1)
- Cdh5 (cadherin 5)
- Shc1 (src homology 2 domain-containing transforming protein C1)
- S1pr1 (sphingosine-1-phosphate receptor 1)
- Esm1 (endothelial cell-specific molecule 1)
- Cav1 (caveolin 1, caveolae protein)
- Col15a1 (collagen, type XV, alpha 1)
- Tek (TEK receptor tyrosine kinase)
- Elk3 (ETS transcription factor ELK3)
- Klf2 (Kruppel-like transcription factor 2 (lung))
- C1galt1 (core 1 synthase, glycoprotein-N-acetylgalactosamine 3-beta-galactosyltransferase, 1)
- Cavin1 (caveolae associated 1)
- Reck (reversion-inducing-cysteine-rich protein with kazal motifs)
- Cd44 (CD44 antigen)
- Mapk7 (mitogen-activated protein kinase 7)
- Ngf (nerve growth factor)
- Piezo1 (piezo-type mechanosensitive ion channel component 1)
